GO term: hydrolase activity, acting on acid anhydrides, in phosphorus-containing anhydrides
Species: Candida parapsilosis CDC317
Database: Gene Ontology annotations
Description: Catalysis of the hydrolysis of any acid anhydride which contains phosphorus.
Identifier: GO:0016818
Parent terms: is a hydrolase activity, acting on acid anhydrides
Child terms with annotated genes: pyrophosphatase activity (129); RNA NAD+-cap (NAD+-forming) hydrolase activity (1)
Aspect: molecular function
Evidence codes: IEA electronic annotation

Genes annotated directly (3):
- CPAR2_213440 (DNA helicase): enables, IEA
- CPAR2_213880 (uncharacterized protein): enables, IEA
- RAD3 (TFIIH/NER complex ATP-dependent 5'-3' DNA helicase subunit): enables, IEA

Further genes annotated to more specific terms (130):
- ADP1 (putative ATP-dependent permease)
- AFG1 (Afg1p)
- AFL1 (inositol polyphosphate kinase)
- ARF3 (Arf3p)
- ATM1 (ATP-binding cassette Fe/S cluster precursor transporter)
- BMS1 (GTPase)
- BRN1 (condensin subunit)
- CAF16 (putative ATP-binding cassette family ATPase)
- CCC2 (Cu(2+)-transporting P-type ATPase)
- CCT2 (chaperonin-containing T-complex subunit)
- CCT3 (chaperonin-containing T-complex subunit)
- CCT5 (chaperonin-containing T-complex subunit)
- CCT6 (chaperonin-containing T-complex subunit)
- CCT7 (chaperonin-containing T-complex subunit)
- CCT8 (chaperonin-containing T-complex subunit)
- CDC47 (DNA replication licensing factor MCM7)
- CDC54 (MCM DNA helicase complex subunit)
- CDR1
- CDR1B
- CDR3 (Cdr3p)
- CPAR2_100420 (polyphosphatase)
- CPAR2_101460 (uncharacterized protein)
- CPAR2_102250 (uncharacterized protein)
- CPAR2_102700 (uncharacterized protein)
- CPAR2_103160 (uncharacterized protein)
- CPAR2_104890 (exopolyphosphatase)
- CPAR2_105400 (putative aminophospholipid-translocating P4-type ATPase)
- CPAR2_106360 (Arf family GTPase)
- CPAR2_108630 (ssDNA-dependent ATPase)
- CPAR2_205140 (bifunctional AAA family ATPase chaperone/translocase)
- CPAR2_205440 (uncharacterized protein)
- CPAR2_205610 (ATP-binding cassette bilirubin transporter)
- CPAR2_206320 (putative acid anhydride hydrolase)
- CPAR2_206930 (decapping nuclease)
- CPAR2_207430 (uncharacterized protein)
- CPAR2_208840 (ATP-dependent 5'-3' DNA helicase)
- CPAR2_213010 (uncharacterized protein)
- CPAR2_300400 (5'-(N(7)-methyl 5'-triphosphoguanosine)-(mRNA) diphosphatase)
- CPAR2_300720 (uncharacterized protein)
- CPAR2_303950 (aminophospholipid-translocating P4-type ATPase)
- CPAR2_400300 (chaperonin-containing T-complex subunit)
- CPAR2_401910 (apyrase)
- CPAR2_403840 (aminophospholipid-translocating P4-type ATPase)
- CPAR2_405280 (pleiotropic drug resistance family ABC transporter)
- CPAR2_407110 (uncharacterized protein)
- CPAR2_500770 (uncharacterized protein)
- CPAR2_500780 (uncharacterized protein)
- CPAR2_501100 (uncharacterized protein)
- CPAR2_501310 (RuvB family ATP-dependent DNA helicase pontin)
- CPAR2_503260 (uncharacterized protein)
- CPAR2_600020 (uncharacterized protein)
- CPAR2_600730 (pleiotropic drug resistance family ABC transporter)
- CPAR2_601340 (putative GTPase)
- CPAR2_603800 (pleiotropic drug resistance family ABC transporter)
- CPAR2_700030 (pleiotropic drug resistance family ABC transporter)
- CPAR2_703280 (nucleotide diphosphatase)
- CPAR2_703390 (uncharacterized protein)
- CPAR2_801020 (DEAH-box RNA helicase)
- CPAR2_801870 (uncharacterized protein)
- CPAR2_801930 (uncharacterized protein)
- CPAR2_802060 (uncharacterized protein)
- CPAR2_808970 (aminophospholipid-translocating P4-type ATPase)
- CRP1 (Crp1p)
- CTF18 (Ctf18p)
- DCP2 (decapping enzyme complex catalytic subunit)
- DLH1 (recombinase)
- DRG1 (GTP-binding protein)
- DYN1 (dynein heavy chain)
- ELF1 (Elf1p)
- ENA2 (Na(+)-exporting P-type ATPase)
- GCD11 (translation initiation factor eIF2 subunit gamma)
- GCN20 (putative AAA family ATPase)
- GDA1 (guanosine diphosphatase)
- HAM1 (nucleoside triphosphate pyrophosphohydrolase)
- HNT2 (bis(5'-adenosyl)-triphosphatase)
- HRT2 (putative methyltransferase)
- HST6 (ATP-binding cassette alpha-factor transporter)
- KIP2 (Kip2p)
- MCM6 (MCM DNA helicase complex subunit)
- MDL2 (Mdl2p)
- MDR1
- MEF2 (Mef2p)
- MLH3 (mismatch repair protein)
- MLT1 (Mlt1p)
- MODF (Modfp)
- MTG2 (putative GTPase)
- ORC4 (origin recognition complex subunit 4)
- PIF1 (DNA helicase)
- PIM1 (ATP-dependent Lon protease)
- PMA1 (H(+)-exporting P2-type ATPase)
- PMC1 (calcium-transporting ATPase)
- PMR1 (Ca(2+)/Mn(2+)-transporting P-type ATPase)
- PR26 (proteasome regulatory particle base subunit)
- PXA1 (ATP-binding cassette long-chain fatty acid transporter)
- PXA2 (ATP-binding cassette long-chain fatty acid transporter)
- RAD51 (recombinase)
- RAD57 (putative DNA-dependent ATPase)
- RAS2 (Ras2p)
- RFC1 (replication factor C subunit 1)
- RFC2 (replication factor C subunit 2)
- RFC4 (replication factor C subunit 4)
- RFC5 (replication factor C subunit 5)
- RHB1 (putative GTPase)
- RIX7 (putative AAA family ATPase)
- RLI1 (Fe-S cluster-binding ribosome biosynthesis protein)
- ROA1 (Roa1p)
- RPT1 (proteasome regulatory particle base subunit)
- RPT4 (proteasome regulatory particle base subunit)
- RPT5 (proteasome regulatory particle base subunit)
- RPT6 (proteasome regulatory particle base subunit)
- RVB2 (RuvB family ATP-dependent DNA helicase reptin)
- SMC1 (cohesin subunit)
- SMC6 (DNA repair protein)
- SNQ2 (ATP-binding cassette transporter)
- SPF1 (ion-transporting P-type ATPase)
- SRP101 (Signal recognition particle receptor subunit alpha)
- SRP54 (RNA-binding signal recognition particle subunit)
- SUP35 (translation termination factor GTPase eRF3)
- TCP1 (chaperonin-containing T-complex alpha subunit)
- TEF1 (translation elongation factor EF-1 alpha)
- TEF2 (translation elongation factor EF-1 alpha)
- TFP1 (H(+)-transporting V1 sector ATPase subunit A)
- YCF1 (ATP-binding cassette glutathione S-conjugate transporter)
- YCG1 (condensin subunit)
- YCS4 (condensin subunit)
- YME1 (i-AAA protease)
- YOR1 (ATP-binding cassette transporter)
- YPT53 (Rab family GTPase)
- YPT7 (Ypt7p)
- YTA6 (putative AAA family ATPase)
